# GO0045588 positive regulation of gamma delta t cell differentiation

Organism: Mus musculus
Source: miEAA, miRWalk GO mature

microRNAs (1):
mmu-miR-466h-5p
